Transcription factor: FOXC1 (forkhead box C1)
Species: Homo sapiens
Database: ChEA3, GTEx co-expression library
Content: the 300 genes whose expression follows the factor's most closely across GTEx samples

Co-expressed genes (300):
FOXC2, SUSD5, TBXA2R, COL14A1, NTF3, FBLIM1, TBX18, PLS3, WTIP, HCCAT5, LINC02398, MCAM, LTBP1, SLC25A34-AS1, PRKG1, MRAP2, HAUS7, CHSY3, C1QTNF2, COL8A2, ACTA2, TRABD2B, IGFBP7, FMOD, FRZB,
LDLRAD2, MFGE8, HEY2, CNTN4, PRDM6, CALHM5, CASC18, COL18A1, LINC00670, GGTA1P, RGS5, MYO1D, FOXL1, FOXS1, KCNA5, TAGLN, MSC-AS1, NOX4, CAVIN3, NTRK3, HTR1B, JAK2, WWP2, PPP1R14A, LDOC1,
LINC00310, ITGA8, FGF13-AS1, CPED1, LINC01600, RASL12, CCDC3, CDH13, IGFBPL1, CSRP2, FLNA, NXPH3, TASP1, ANTXR1, OMD, CRISPLD1, TMEM47, STK38L, RNF180, PRDM16, ZFHX3, KCTD10, SMIM10, PXDC1, FHL5,
ITGB5, DSTN, ZNF362, BGN, TWSG1, ECM2, PKD2, PCDHB7, ACTN4, ITGA10, LINC02544, OGN, PCDHB6, LTBP2, ASPN, ADRA2C, CLIC4, CSPG4, NOTCH3, ESD, PCDHB11, LOXL1-AS1, EFEMP1, C11orf96, PMEPA1,
C12orf75, KCNK15, ITGA11, ADIRF, ACAN, LINC01611, RSU1, DACT3, ATL3, CD151, CRLF1, AMIGO2, PCDHB9, C1orf54, MYH9, JAG1, SCARF2, AEBP1, EXT1, LETR1, AEBP2, CPXM2, ATP10A, SOD3, SMAD7,
ROCK1, EFHD1, C1QTNF7, TPH1, LINC01449, MAN2B2, HRCT1, MYH10, CRIP1, COL8A1, CYB5R3, HAPLN3, YAP1, COL21A1, HDX, NBEAL1, ARHGEF17, GDF7, VGLL4, RRAS, PRELP, CA5B, RTL8B, KLHL26, GULP1,
GPR20, CCN5, SOST, UGGT2, FOXD2-AS1, MARVELD1, ROR1, FBLN5, EOGT, SACS-AS1, ARHGEF39, LGR6, SBDSP1, PCDHB8, PDGFC, FILIP1L, SULF1, PCDHB10, VCAN, SSR4P1, ESYT2, PTGIS, NHS, RCAN2, IRAG1,
GPC6, LTBP3, TNFRSF11B, INHBA, ADAMTS10, ST6GAL2, MSRB3, SH3RF3, SMOC2, PDGFA, USP35, ID2, FRY, PCSK7, KIAA1671, PLXDC2, PRRX2, FTX, CRIM1, CYP4X1, GLT8D2, LINC01139, CFAP97, RPS6KA6, TLN1,
ADRA1B, UBA2, ACTA2-AS1, OSR1, ITGBL1, ADAMTSL3, FZD1, RBMS3, TNS1, CNTN4-AS2, MEGF6, CCDC102A, LINC02523, MBNL1, GLIS2, TIMP2, CMKLR1, GLIPR1, TINAGL1, SDK1, FBXL3, STIMATE, ENOX2, LDLRAD4-AS1, LINC01592,
OCA2, VAMP4, SH3BGRL, OLFML2B, KANK1, PCDH7, CRTC3, GABRR1, SUN2, ENDOD1, MGP, PABIR1, FIBIN, CCDC107, MAP7D3, CCN3, TPM2, MIB1, FCHSD2, POGLUT3, HEYL, RHBDF1, LOXL1, RERGL, FGF14,
NAALADL2, PAWR, ERG, RASSF3, ANO1, NAV2, PDE5A, PLD5, ALDH1B1, HMCN1, SNX7, SNX18, TMSB15B, SELENOM, METTL24, LMOD1, HES4, SAMMSON, PCDHB12, JAM3, SPEG, ENAH, PITPNB, FRK, LINC01450,
RHOB, CASP12, ADAMTS9-AS2, CACTIN-AS1, MIR497HG, ZNF385D, VIM, BMPR1A, IER5L, KCTD9, SYDE1, ITGA3, OSTM1, NGF, CRTAP, THSD7B, NET1, MMGT1, SESTD1, HECTD2, ZBTB10, SNX9, EPS8, TMEM92-AS1, SLC22A3
